X-linked hypohidrotic ectodermal dysplasia ORPHA:181
Homo sapiens, Enrichr library Orphanet Augmented 2021

Set type: genes associated with a disease
Resource: http://www.orphadata.org/

Genes (102):
- AADAT (aminoadipate aminotransferase)
- AASS (aminoadipate-semialdehyde synthase)
- ADAMTS7 (ADAM metallopeptidase with thrombospondin type 1 motif 7)
- ADGRL2 (adhesion G protein-coupled receptor L2)
- ADRA2C (adrenoceptor alpha 2C)
- ART5 (ADP-ribosyltransferase 5)
- C8orf48 (chromosome 8 open reading frame 48)
- CAP2 (cyclase associated actin cytoskeleton regulatory protein 2)
- CD276 (CD276 molecule)
- CIMAP3 (ciliary microtubule associated protein 3)
- COL4A5 (collagen type IV alpha 5 chain)
- COL4A6 (collagen type IV alpha 6 chain)
- COL5A2 (collagen type V alpha 2 chain)
- COL6A1 (collagen type VI alpha 1 chain)
- CPE (carboxypeptidase E)
- CRMP1 (collapsin response mediator protein 1)
- DIP2C (DIP2 acetate--CoA ligase C (putative))
- DPYSL3 (dihydropyrimidinase like 3)
- DPYSL4 (dihydropyrimidinase like 4)
- EDA (ectodysplasin A)
- EDA2R (ectodysplasin A2 receptor)
- EFNB3 (ephrin B3)
- EML1 (EMAP like 1)
- ENAH (ENAH actin regulator)
- FAM171A1 (family with sequence similarity 171 member A1)
- FBXL7 (F-box and leucine rich repeat protein 7)
- FERMT2 (FERM domain containing kindlin 2)
- FGFR1 (fibroblast growth factor receptor 1)
- FIGN (fidgetin, microtubule severing factor)
- FKBP10 (FKBP prolyl isomerase 10)
- FRAS1 (Fraser extracellular matrix complex subunit 1)
- FZD8 (frizzled class receptor 8)
- GJA1 (gap junction protein alpha 1)
- GLI3 (GLI family zinc finger 3)
- GPC3 (glypican 3)
- GPC4 (glypican 4)
- GPC6 (glypican 6)
- GPRASP2 (G protein-coupled receptor associated sorting protein 2)
- GPX8 (glutathione peroxidase 8 (putative))
- GSTA4 (glutathione S-transferase alpha 4)
- ID4 (inhibitor of DNA binding 4)
- IL17RD (interleukin 17 receptor D)
- LRIG3 (leucine rich repeats and immunoglobulin like domains 3)
- MACROH2A2 (macroH2A.2 histone)
- MAGED1 (MAGE family member D1)
- MAGED4 (MAGE family member D4)
- MAGED4B (MAGE family member D4B)
- MATN3 (matrilin 3)
- MFAP2 (microfibril associated protein 2)
- MFGE8 (milk fat globule EGF and factor V/VIII domain containing)
- MOCS1 (molybdenum cofactor synthesis 1)
- MPDZ (multiple PDZ domain crumbs cell polarity complex component)
- MYO1B (myosin IB)
- NALF2 (NALCN channel auxiliary factor 2)
- NEO1 (neogenin 1)
- NUAK1 (NUAK family kinase 1)
- NUDT11 (nudix hydrolase 11)
- NYNRIN (NYN domain and retroviral integrase containing)
- PABPC5 (poly(A) binding protein cytoplasmic 5)
- PARD3B (par-3 family cell polarity regulator beta)
- PCDHB2 (protocadherin beta 2)
- PCDHB5 (protocadherin beta 5)
- PCDHGB4 (protocadherin gamma subfamily B, 4)
- PDZRN3 (PDZ domain containing ring finger 3)
- PFN2 (profilin 2)
- PHLDA3 (pleckstrin homology like domain family A member 3)
- PLS3 (plastin 3)
- PRKD1 (protein kinase D1)
- PTGFRN (prostaglandin F2 receptor inhibitor)
- PTPN21 (protein tyrosine phosphatase non-receptor type 21)
- PTPRG (protein tyrosine phosphatase receptor type G)
- PTPRU (protein tyrosine phosphatase receptor type U)
- RBFOX2 (RNA binding fox-1 homolog 2)
- ROBO1 (roundabout guidance receptor 1)
- SEPTIN10 (septin 10)
- SFRP1 (secreted frizzled related protein 1)
- SGCB (sarcoglycan beta)
- SH3D19 (SH3 domain containing 19)
- SLC16A2 (solute carrier family 16 member 2)
- SLC7A2 (solute carrier family 7 member 2)
- SLIT2 (slit guidance ligand 2)
- SMARCA1 (SNF2 related chromatin remodeling ATPase 1)
- SMIM10L2B (small integral membrane protein 10 like 2B)
- SMO (smoothened, frizzled class receptor)
- SMTNL2 (smoothelin like 2)
- SNX7 (sorting nexin 7)
- SPATA18 (spermatogenesis associated 18)
- SRPX (sushi repeat containing protein X-linked)
- TBC1D16 (TBC1 domain family member 16)
- TEAD1 (TEA domain transcription factor 1)
- TEAD2 (TEA domain transcription factor 2)
- TMEM47 (transmembrane protein 47)
- TMEM98 (transmembrane protein 98)
- TRABD2B (TraB domain containing 2B)
- TRO (trophinin)
- TSPAN6 (tetraspanin 6)
- TUB (TUB bipartite transcription factor)
- TUSC3 (tumor suppressor candidate 3)
- WASF3 (WASP family member 3)
- WFS1 (wolframin ER transmembrane glycoprotein)
- YAP1 (Yes1 associated transcriptional regulator)
- ZNF423 (zinc finger protein 423)
